Organism: Drosophila melanogaster
Source: Gene Ontology annotations
Aspect: biological process
Evidence codes: IBA biological aspect of ancestor

Genes annotated directly (1):
- Fnta (Farnesyl transferase alpha subunit): involved in, IBA

GO term: peptide pheromone maturation
The generation of a mature, active peptide pheromone via processes unique to its processing and modification. An example of this process is found in Saccharomyces cerevisiae.
Identifier: GO:0007323
Synonyms: pheromone processing
Parent terms: is a protein maturation
